Gene set: 15548681-Table2
Species: Homo sapiens
Database: Harmonizome dataset GeneSigDB Published Gene Signatures
Study: PMID:15548681
Link: http://genesigdb.org/genesigdb/signaturedetail.jsp?signatureId=15548681-Table2
Set type: PubMedID
Association: gene-PubMedID associations by PubMedID of publication reporting gene signature
Measurement: association by data aggregation

Genes (27):
PISD, LPXN, TIMELESS, ETFB, ACOT7, TK1, TST, FANCI, CPT1A, SDHA, CITED2, TIAL1, RPL24, PNP, ESPL1, HMCES, TUBB4B, MAP1LC3B2, NDUFA10, TAOK3, MYBL2, FANCG, CENPU, MAGED1, EBP,
RFC2, TXNIP
